# CHOLECALCIFEROL

Organism: Homo sapiens
Source: Probes & Drugs

Targets (19):
- DRD3 (dopamine receptor D3): biochemical pActivity 4.81
- HSPE1 (heat shock protein family E (Hsp10) member 1): biochemical pActivity 4.96
- FTL (ferritin light chain): biochemical pActivity 4.65
- PGR (progesterone receptor): biochemical pActivity 4.87
- ALOX15 (arachidonate 15-lipoxygenase): biochemical pActivity 4.8
- VDR (vitamin D receptor): agonist; biochemical pActivity 7.06; cellular pActivity 9.68; drug target
- HSD17B10 (hydroxysteroid 17-beta dehydrogenase 10): biochemical pActivity 4.5
- ADORA3 (adenosine A3 receptor): biochemical pActivity 4.83
- TBXA2R (thromboxane A2 receptor): cellular pActivity 4.65
- PTGS1 (prostaglandin-endoperoxide synthase 1): biochemical pActivity 4.78
- HPGD (15-hydroxyprostaglandin dehydrogenase): biochemical pActivity 4.65
- ALDH1A1 (aldehyde dehydrogenase 1 family member A1): biochemical pActivity 4.47
- MAPT (microtubule associated protein tau): biochemical pActivity 4.78
- CYP3A4 (cytochrome P450 family 3 subfamily A member 4): biochemical pActivity 4.5
- HSPD1 (heat shock protein family D (Hsp60) member 1): biochemical pActivity 4.96
- GLRA1 (glycine receptor alpha 1): cellular pActivity 6.4
- GROL: biochemical pActivity 4.58
- RORC (RAR related orphan receptor C): biochemical pActivity 4.85
- GROS: biochemical pActivity 4.58
